Organism: Danio rerio
Source: FishEnrichr library GO Biological Process GeneRIF Predicted zscore
Set type: genes predicted for the term from their co-expression with genes already linked to it

Genes (133):
cad, chd8, tmprss4a, avd, gspt1l, mkks, cdk9, mych, hells, elavl1a, tjp3, mylipa, mapk14a, bmp15, llgl1, rab8a, hcfc1a, epcam, irag2, ccnb1, racgap1, jmjd6, tbp, unga, cnp,
sae1, ssrp1a, ccnb2, smarca4a, asz1, smad5, fgfr1a, ninl, dnmt1, uhrf1, gdf9, slc16a3b, ncaph, ctnnb2, cdc25b, snu13b, plk1, plrg1, pak4, slc25a25a, cdh1, hdac1, aurka, nucleolin, ezh2,
ror2, sox3, pard6gb, lnx2b, metap2b, axin1, caprin2, cdt1, foxh1, buc, tnpo2a, sox19a, slc43a1a, lmo7b, tor1, her5, sox19b, nusap1, dvl2, vangl2, nolc1, rarab, apela, ippk, ddx27,
kif11, rad21a, ccne1, vrtn, akap12b, gdf3, znf574, acvr1l, mid1ip1l, ddx39ab, pip5k1aa, med24, hmmr, cyp11a1.1, eif4ebp3l, pcna, chd7, vox, prpf8, sall4, dkc1, anln, top2a, ncapd2, epb41l5,
asb11, prmt6, esco2, ajuba, micall2a, sox11b, ctnna1, ccnd1, desi2, brca2, tdgf1, rac1a, dtl, ca15b, aspm, ctcf, sass6, rbpja, fbl, utp25, snai1a, cdk2, tbx16, ctsba, micall2b,
nanog, pou5f3, porcnl, bmb, smyd5, ttk, gna13b, cnot8

Gene list: DNA replication checkpoint (GO:0000076)
